# hsa-let-7b-3p

Organism: Homo sapiens
Source: DIANA-TarBase v9

Targets supported by HITS-CLIP (1393):
ANKRD28, SLA, PINK1, CDH18, EZR, PUM2, MTMR10, DTNA, BRPF3, VPS13A, CD53, RFFL, RAPGEF6, MPP2, ANKRD50, PPIG, TOR1AIP2, ABL1, PLAG1, TULP3, NFAT5, ACTR10, MAML2, NFIC, DMTF1,
DNAJA2, PRKCE, CEPT1, PURB, SLC25A3, RBM15, ENSG00000254692, NAV2, SAMD4B, CNOT1, TRAM2, ANKAR, BAZ2B, CCNY, ENSG00000273269, FMR1, PPP1R16B, EOGT, KDM7A, ENSG00000267618, FAM151B, ZNF727, LYSMD2, ASPM, TIA1,
ATF7IP, RAB11FIP2, ARHGAP39, ADAMTS9, LARP4B, MAGI1, PAPOLG, HERC1, EPHA7, ENSG00000287694, CCT6A, DDX18, ST8SIA4, ENSG00000256500, AASDHPPT, ST18, PPP4R2, MASTL, TOGARAM1, VPS13B, MED12L, KCNQ3, POMK, NRARP, LDHA,
DGKH, HNRNPK, MAP2, MAML1, LRBA, PDE1A, IER5, ENSG00000285791, SCUBE2, OGDH, OSER1, KCNH1, ETS2, VIRMA, ATF2, CASC3, TNPO1, CGNL1, MYLIP, ARFGEF1, COG5, MRPL3, YWHAE, SCN1B, CLPTM1,
STK38L, NAP1L1, PDE7A, NRP1, INO80, PBK, ZNF106, TUG1, RIMS1, ZDHHC21, OGA, PRPF4, CHST2, MAN2A1, LONRF2, UBE3C, NLGN1, PBX2, MRPL45, EFCAB14, RAB5A, MOV10, GGNBP2, COPB2, AASDH,
PRKAA2, TAF3, PLXNC1, TPMT, ID1, SYNCRIP, GUCY1A1, CNOT8, WDR48, SLC32A1, GPHN, ZNF609, RALYL, RPRD2, BICD2, DDI2, UBE2H, ARL4C, DYNC1LI2, LYSMD3, LGALSL, RNF180, FLI1, IQCJ-SCHIP1, RORA,
WASL, GPR27, TRIM33, RALGDS, NR2F2, LAMC1, TLR5, ZNF736, CNBP, NEK7, PGK1, ITPRID2, BTBD8, SLC27A3, DDX50, NUP153, SERINC5, AZI2, POT1, FAXC, IQSEC1, TMEM33, MLLT10, ATXN1, EVI2A,
CAMTA1, PHTF2, DTL, SNAI2, PALLD, CRB1, DPP8, MSRA, SH3BP5L, ARNT2, RFK, ANO4, RAB7A, RBM5, TRPC1, ZFYVE21, PCGF5, TRA2B, ZNF454, MLLT6, CTTNBP2NL, ECT2, ELK3, GABARAPL2, UNC45A,
TAX1BP1, PCDHB7, EPS15L1, RGMB, DDX3Y, SUB1, CDC42BPA, RLIM, SLC1A2, FMN1, ZMYM6, PPM1A, MBOAT2, ACSL3, HACD3, EPC1, ATE1, PSMD11, CCDC93, SPRED1, PTCD3, MEF2A, ARHGEF25, DLG2, MEGF9,
MSH3, GPR34, CALD1, RTF1, COL8A1, ENSG00000273217, HMGB1, IMPACT, PLP2, IRF2BPL, KLHL9, CRACD, UBE4B, DCUN1D3, ARNT, TANC2, ZRANB1, UVRAG, EHBP1, PRR14L, FUBP3, SYNGR3, PRKCA, ZNRF2, MSANTD3-TMEFF1,
RAB1A, MLLT11, SMU1, NR2C2, SDCBP, BZW2, MAU2, EIF4A1, SLC35B3, TTN, USF3, ZDHHC15, FGFR2, RGL1, MORF4L2, TAMM41, ENSG00000274944, MAST1, VEZF1, TTC19, FRYL, LBR, TJP1, ZNF493, CTCF,
USP38, EIF2S3, CNOT6L, CCNE2, CPSF3, KLHL15, DNAJB2, HS6ST2, MTX2, NAB1, HELZ, NASP, VEGFC, FOSL2, PPP1R9A, LRRC4, PKP4, LY75, SF3B1, QTMAN, CAMK2N1, COL14A1, MAP4K3, U2SURP, ABCD3,
ANKRD17, PRR12, MORF4L1, CXXC5, YWHAB, ACBD3, SIRPA, ACVR1, OXR1, VCP, SUPT20H, VKORC1L1, KRT8, TBC1D22B, ERBB3, CAND1, CMTM4, BRAF, UBE2G1, HAPSTR1, BCL6, SRSF1, RNF138, NCKAP1, MTHFD2,
NAA15, ATP6V1A, CACUL1, MSL1, SDC2, RNF2, DYRK2, ERCC5, IREB2, ST6GALNAC3, FKBP1A, DDR2, TES, TTC1, FANCL, SOCS6, EEA1, ALG9, POLR2K, GATAD2B, MTDH, ENSG00000290263, VMA21, PWWP3A, SPINDOC,
MRPS27, RNF217, PRDM2, PSAP, VDAC3, SLC38A9, HNRNPD, AMOT, ATAD5, BTRC, AKIRIN2, CHD9, DACH1, MTMR1, GLS, HHIP, CHSY1, SPOPL, HCFC2, AGFG1, PCLO, USP15, ENSG00000282034, YES1, EGLN1,
VEGFA, ATP10D, RAB10, ZNF704, KLHL20, ATRX, TM9SF1, ARID4B, NOVA1, BRD4, DEK, PGAP1, FBXO11, TUT4, DLST, KPNA3, TAF4B, PSIP1, DNAAF9, ABCC10, PPP6C, DCUN1D4, TENM3, NRAS, UBR1,
LAMTOR3, MARCHF5, TMEM243, FEM1C, SLC25A40, HERPUD1, GLG1, CCDC47, CDK6, ARHGAP35, R3HDM1, AUH, TESMIN, SPAG9, NACC2, MED13L, KIAA1328, ELK4, ID4, INSIG1, ZNF12, SMARCA5, KIAA1217, ABAT, DOCK10,
ARMCX1, LRRK1, HIBCH, BAZ1B, CYLD, HPS5, CARMIL3, CCAR1, AMMECR1L, GABARAPL1, POLR2B, KIAA0408, TTC9C, SCCPDH, EFCAB7, ME2, NFYB, NAMPT, WASF3, CAMKK2, DAAM1, QSER1, XIAP, FZD6, SCAF8,
AP3S1, COPA, KDM6A, APBB2, DBNDD2, BCL2L2, MECOM, MKLN1, AGO3, ATP5MJ, THOC2, NYAP2, ZSWIM4, EPM2AIP1, SGTB, TADA1, RTN1, ARG2, CACYBP, IVNS1ABP, EPB41L4A, CPSF2, API5, SRSF3, MARCHF6,
CGGBP1, MGA, RPS6KA3, USP46, COL12A1, REPS2, MAPK9, CASKIN1, ZBTB18, VPS35, NUS1, SYS1-DBNDD2, KIF5C, OGT, CCNL2, PRDX1, FNIP2, DPY19L4, SREK1IP1, HIVEP2, CYFIP1, ZNF592, VANGL2, NBDY, MAGT1,
PODXL, SLC6A15, RSF1, NPY, ATP6V1C1, KDM2A, NFX1, SLC35B4, SPATA13, ANO10, ROCK1, B3GALT1, STYX, ABCG4, SEL1L, NR1D1, PAPOLA, FHDC1, SCAMP1, CRABP2, EIF3H, ID2, A2M, CUL1, PRMT2,
SEPTIN2, DCX, DOCK11, KANSL2, C9orf72, ZNF281, FSD1L, KBTBD7, MACF1, ASAH1, EPHA6, CCDC186, KLHDC2, SET, ZMYM4, PANK3, SYTL2, JAG1, RNF144A, FKBP5, RUNDC3B, BPTF, CFH, NOMO3, ROCK2,
RNF145, MAP4K4, PACS1, CCDC184, ASAP1, ARGLU1, ABHD3, SLC17A5, CREB1, IRS2, SPAST, EIF1AX, LHFPL2, IGFBP5, TRIM37, PTPN4, APPBP2, PPP1R12A, ERGIC2, SNAP91, GNAI3, IL1RAPL1, NRXN3, EML4, WDR75,
PRELID1, TIMM13, ELAPOR2, MRPL51, SORCS3, ITPR1, SIX4, TRIP12, NHLRC2, ELP1, FSTL1, RNF139, CDKN2AIP, DDHD2, CDK19, NUP160, PHACTR4, AGPAT5, SIK2, KLHL29, PLK4, PTBP3, TP53BP1, NDUFAB1, NAP1L3,
ENC1, PDCD6IP, SLC30A1, MED14, PBXIP1, FBXO38, INSIG2, EXOC5, RBM26, HSD17B12, LEPROTL1, TET3, UPF2, GRIA3, STX7, TMSB10, CDK17, CSDE1, ADARB2, PDE5A, RIC1, ABHD2, DPM1, ZFAND6, EIF2AK3,
TACC1, LMLN, CCND2, CHD6, HSPD1, DERL1, HMGCS1, B4GALT6, XRN2, CIAO2A, MORC3, QKI, SLTM, FBXO25, ESRRG, SUPV3L1, LDLRAD3, TFAP4, INPP5F, NOMO1, PEX5L, DNAJC13, STAMBPL1, B3GNT2, SAMD8,
SIRT1, TFAM, WDR47, TIAL1, PRTG, EIF4G3, SLC30A4, ATRNL1, BMPR1B, CCNYL1, MIER3, ZSWIM6, ABCA1, RABGGTB, FAM171A1, SHANK3, SCHIP1, CAMK4, OTUD6B, ZBTB20, SMARCAD1, ZNF664, CREBBP, TET2, DUSP4,
GOLGA7, HIVEP1, TMEM167A, GFRA1, HDIP1, MAP1B, MFHAS1, SRSF7, SGK1, ATG2B, SMURF2, ZBTB37, ARHGAP26, GPCPD1, DVL2, ANTXR1, PKN2, LRIG2, CSMD3, GNB1, ERBIN, MDFIC, SMAD3, ELAVL2, GFOD1,
TBC1D23, UBA6, CARF, NFASC, MAP2K2, INTU, EMP2, YTHDC2, EIF1, ANP32E, TEAD1, MME, PIK3R2, IFT81, CPD, VEZT, PCNA, CNOT7, TNFRSF21, PIAS1, ZNF785, TENT2, BMI1, ARFGEF2, EBF3,
UBN1, LOC128031833, CDYL2, MBTPS1, PTPN11, MSL2, PCM1, PRICKLE1, RBL1, SCN3A, TSNAX, ARL6IP5, TGFBR1, DST, PNN, CPEB2, DPY19L1, PAK2, PMEPA1, MACIR, C6orf62, IRX3, RB1CC1, TIMP3, DOCK4,
RAB8B, SACM1L, ARHGEF7, FAT3, ALDH5A1, COL4A1, WDFY3, ZYG11B, GCN1, ERN1, UBE2F, MAPK14, DSCAM, HSDL1, NEO1, PWWP2A, GLI3, ETNK1, TLE4, FMNL2, SS18L1, ENPP2, ZBTB5, SPRY4, SPOCK1,
MEF2C, ANKHD1, UNC50, PRICKLE2, PRKACB, SCRN1, DOCK1, MYCBP, MFAP3L, ENSG00000285897, AKAP11, SLC12A2, LY75-CD302, STARD13, TMEM178B, KBTBD2, SLC4A10, BTAF1, SP4, SHANK2, CD46, DHX16, UBR3, KLF12, EPS8,
FIG4, TEX30, POLR2H, TMCC1, EFR3A, BBS7, RBBP7, ZNF451, LRRC59, RALA, CYP1B1, RBM12B, MSMO1, AP1AR, GPM6B, CASD1, DNAJB9, ERC2, SETX, RASGEF1A, COX15, FNDC3B, COL1A2, GTF2E1, COL24A1,
EIF3J, ZBTB33, FOXO1, PAXBP1, MAOB, NUDT4, AAK1, RAB21, EPG5, MEGF10, DAGLA, CACNB2, ME1, ARHGAP11A, ENSG00000285932, BRCA2, GKAP1, TTC17, CACNG4, RYBP, TAF2, ABCA5, ANGEL2, AMD1, SCAI,
ARHGAP5, ALYREF, ZBTB39, LRRK2, GON4L, CORO1C, MRE11, CNNM2, ADAM22, KAT6B, LIMA1, PPM1H, VPS13C, ABCE1, MINAR1, MRTFB, OPRK1, GPR37, ENSG00000268173, COX7A2, ANAPC4, HMCN1, TULP4, DSG2, SLC2A1,
ARFGEF3, PPP3CB, CLK1, PPIL4, MARK3, PPAT, ARID5B, AP4B1, CDC123, PPP1CB, NF1, NIPA1, MYEF2, PARD3, HNRNPA2B1, TAOK3, KCNQ5, RYR2, PPP3CA, TSN, MTARC1, FARSB, DYNC1I2, R3HDM2, BMPER,
KLF4, E2F3, WIPI1, COL1A1, GNG4, ITGAV, KBTBD6, ARID2, ACTR3, SERBP1, DNAJC30, GABRB3, KCNA3, MYBL1, NT5C2, ENSG00000271741, DDHD1, HIGD1A, RLF, BTF3L4, SKIC2, MYO1B, MAP3K9, FBXL17, SENP6,
EYA4, MYCN, KHK, NDUFS1, PTGS2, DPYSL3, CEP44, PPWD1, PELI1, CACNA2D1, CAB39, UBE3A, ADIPOR1, DDX42, PLCXD3, ZDHHC17, KIF13A, ARHGAP12, ELL2, RICTOR, ENSG00000269237, APOLD1, SYT1, TRPS1, USP6NL,
RPGRIP1L, BLTP1, ATRN, GRIN2A, HDAC10, NALCN, PI4KA, PDPK1, SHOC2, PUM1, NIPA2, RPP40, MAST4, FKBP7, EGR1, AKAP6, CPEB3, BIVM-ERCC5, FBXO45, ERC1, AQR, SPTSSA, IL1RAP, SMAD4, SP2,
SNTB2, MAPRE1, GMCL1, TOP1, ENSG00000289694, TM2D3, BACH2, ZNF652, SYNE1, SIPA1L2, LRRN3, ANKRD13A, ZNF644, MBNL1, DMXL2, LARP1B, ZDHHC13, NAA16, LMO2, WAC, CLUH, RC3H1, PHF6, STRBP, DYM,
FZD3, ERMP1, ZNF236, ENSG00000266086, AKAP13, VXN, MBNL2, CDK8, PIP4P2, KANK1, AGPAT3, GIT2, PFKFB3, PHF13, PGM2L1, WEE1, ATM, RNF43, BMPR2, PITHD1, CNTN1, TFDP2, ZNF292, DENND2B, GABPB1,
CLPX, ALCAM, SNRPD1, EFHC1, SELENOP, UNC80, GFPT1, SAP30L, OSBPL8, PRDM8, SOX6, DCTN6, CREM, NRXN1, GPR12, FNDC3A, ZNF430, FAIM, IPPK, STK4, CNKSR2, AKT3, DNASE1L1, CIRSR, GSK3B,
B3GALNT2, TNKS2, ANK3, CLIP1, COBLL1, NXT2, MAP4K5, FEM1B, RAB2A, JAK2, MNAT1, FAM135B, OPA1, MALRD1, WNT5A, ZC3HC1, ASXL1, CILK1, KBTBD8, NDRG3, VASH2, GRM3, GARS1, ETAA1, COPS8,
CDK2, NBEAL1, PCDH7, TNPO2, PHIP, HOXA7, ZMYM2, COPG2, LRP8, TMEM164, MET, ITFG2, SVIL, MITF, AKAP10, GRM5, MAP3K15, PHF3, BRSK2, DMXL1, PBX3, SORL1, LRP6, HEATR5A, OTUD7B,
KCTD16, ARPC5, KLHL2, BTD, TENT4B, TMED9, POU6F1, BTG3, HOMER1, ZZEF1, PRRC2B, FLRT2, YAP1, LRRC4C, SYDE2, CUL5, SORT1, SKI, TRERF1, MTF2, ATP11B, CTHRC1, NIPBL, DUSP1, ENSG00000258864,
GPR158, ST8SIA3, CWF19L2, ACTN4, CASKIN2, SASH1, SULF2, GLRX, CEMIP, MINDY3, CHL1, SYT16, CYBB, SOX9, FAM107B, ITM2C, DLC1, KRAS, ARK2C, USP25, INTS10, RRAGD, VWA8, FERMT2, KCNC2,
FOXN3, RNF24, JMY, APH1A, UBE2D1, UBQLN1, TAPT1, RNF152, ENSG00000289697, BHLHE40, NUFIP2, ENSG00000255330, RANBP2, UBE2O, RYK, RBFOX2, FUBP1, STXBP6, LRRTM4, ZDHHC5, JUND, NCBP3, MAPK10, SAR1A, TRO,
NSD3, TMEM35A, PHLDA1, CHKA, SPINT2, KLF3, CHD7, HOOK3, HOMEZ, PPP4R3B, ETV1, JAKMIP3, WIZ, GRIN2B, ENSG00000287856, EEIG1, KIF21A, HIF1A, PAN3, PTPN12, ARMC8, PSMD14, RAMP1, ZBED8, HAT1,
NUP133, WDR26, UBE2J2, ZNF570, VLDLR, PXK, ENSG00000287908, ZNF512, SLMAP, CHD1, CTTNBP2, MATCAP2, RPS6KB1, KIAA1549L, NDFIP1, DCAF6, EFNB1, CDC42, ZW10, ZNF608, PPP1R14C, PTPRU, PHLPP1, SPRY2, MAT2B,
AKTIP, IBTK, TACC2, PHF20L1, WTAP, SEMA5A, FNIP1, RSBN1, ABI2, DHX9, RNF20, BICRAL, ENSG00000258529, GULP1, UVSSA, DNAJB14, MAP3K4, MAPKAPK5, TMEFF1, EPB41L4B, NOL11, BTBD10, PSD3, PNRC1, PIK3R3,
TNRC6B, PDAP1, HIPK2, EPB41L1, RNF19B, INTS3, FAM114A2, NAV1, PPP2R5A, AHDC1, DCAF12, PPP1R3F, CLCN3, ADAM10, CDC27, TMEM67, SEC23IP, NECTIN4, STARD7, MAPK1IP1L, CLIC4, TTBK2, LRPPRC, POLR3D, CCNI,
TRIM56, BRD1, SOX11, MEX3A, UBE2N, LONRF1, FAM120C, CLSTN3, EEF1A2, RSC1A1, KANSL1, HYCC2, ADAM23, CHML, NEGR1, TMEM181, PPP2R5C, CKAP5, HMG20A, ATXN7L3B, GPR137C, JAZF1, ART3, TMEM170B, SCN9A,
CBX6, BNIP2, MEAF6, ARCN1, RHOA, SIPA1L1, COL13A1, POLR2D, REV3L, INHBB, ITPK1, SEC24A, DOCK3, SSX2IP, USP9X, SLC71A2, FOXG1, ASXL2, COX6C, ZNF827, TBC1D10A, THBS2, PDE1C, USP9Y, CDKL2,
CCSER2, H4C13, PDCD10, LSM14A, CADPS, TSC22D1, RAB8A, HPCAL1, GPRASP1, PDZD2, MAN1A1, GNA11, SLC25A16, SRGAP2, STXBP5, ZBTB43, RAB6A, STX2, ZNF805, CTDSPL2, E2F8, OGFRL1, ELAVL1, CALM1, RHOT1,
DIAPH2, DLD, DDX47, DCC, HSP90B1, ZBTB16, ERF, IRS1, STRN3, TSPAN13, DUSP28, CFL2, GLCCI1, CP, SRR, NEDD4, UHMK1, ABTB2, ADCY3, ENSG00000283321, WNK1, BDNF, ONECUT2, KIF18A, SGMS1,
CYP26B1, SENP7, KIF2A, PCDH19, PTN, NUP58, ZMYND8, GRM7, NR3C1, RPL37, BBS10, CNTNAP4, BOD1L1, ZFHX4, ARHGEF3, GHITM, SOCS7, TNFRSF10B

Targets supported by HITS-CLIP, PAR-CLIP (224):
ABHD17B, ABI1, ACVR1B, ADAM9, ADGRL2, ADRB2, AFDN, AFF1, AGO2, AKAP9, AMOTL2, APP, ARF1, ARF3, ARHGEF12, ARID1A, ARIH1, ASAP2, ATL2, ATP2B1, BAG6, BAZ1A, BBC3, BCL9, BLTP2,
BPNT2, BRD2, BTBD1, BTBD7, BTG1, CALM2, CBX5, CCNA2, CCNT2, CDC50A, CDC6, CDCA8, CDV3, CEP350, CEP78, CFAP47, CHMP1B, CKAP2L, CLOCK, CLSTN1, CNOT6, COQ10B, CPEB4, CPSF6, CREBL2,
CRIM1, CRKL, CRTC3, CTNNB1, DCTN5, DDIT3, DLG1, DNAJA1, DNAJB1, DSTN, EEF2, EFNA1, EIF5B, ELOVL5, EP300, FAM168A, FAM219A, FLNB, FOXJ3, FRMD6, GIT1, GNAQ, GOLPH3, GTF2A1, GTF2B,
GXYLT1, H4C3, HCCS, HECTD1, HECTD4, HIP1, HIPK1, HIPK3, HNRNPA1, HNRNPA3, HNRNPH3, HNRNPM, HSP90AB1, HSPA4, HUWE1, IGF1R, IRF2BP2, ITCH, ITM2B, JAG2, KCMF1, KHSRP, KLF10, KLF6, KMT2C,
KMT2D, KTN1, LCOR, LIPG, LRRC8A, LZTS2, MAP2K4, MAP3K2, MARCKS, MDM2, MED13, MGAT5, MID1IP1, MINK1, MKNK2, MMADHC, MYL12B, MYL6, NCAM1, NDUFA12, NOTCH2, NPAT, NRBP1, NRIP1, NSD1,
NSD2, NUCKS1, NUP155, NUP205, PCNP, PDS5A, PDS5B, PHC3, PNISR, POU2F1, PPM1K, PPP1R9B, PPP2R2A, PPP4R3A, PPTC7, PRKAR2A, PRKDC, PSAT1, PSME4, PTCH1, PURA, RAB22A, RBM12, RBM14, REEP5,
RMND5A, RNF11, RNF220, RNF26, RNF44, RPL35A, SBNO1, SCARB2, SELENOT, SETD1B, SETD5, SFSWAP, SKIL, SLBP, SLC38A1, SLC38A2, SMAD5, SMG1, SMG7, SMIM13, SMNDC1, SOX4, SP1, SPEN, SPG11,
SPIN1, SQSTM1, SRCAP, SREBF2, SRP72, SRSF10, SRSF2, SSR3, STAU1, SYPL1, TAOK1, TCF3, TCF7L2, THBS1, TKT, TM9SF3, TMED10, TMED7, TMEM245, TMEM64, TMPO, TRAM1, TRPM7, TSC22D2, UBE4A,
UBR5, UBR7, USP11, USP24, USP34, VAPA, VAT1, VCPIP1, WASF2, WDR6, XPO1, XPO7, XPR1, YPEL3, YTHDC1, YTHDF3, YY1, ZBTB10, ZDHHC20, ZFHX3, ZMIZ1, ZMYM3, ZNF141, ZNF207

Targets supported by Luciferase Reporter Assay, TRAP, Western Blot, qPCR (1):
- MYC (MYC proto-oncogene, bHLH transcription factor)

Targets supported by PAR-CLIP (499):
ABCC4, ABHD10, ABRAXAS2, ACE, ACSL4, ADAMTS15, ADAR, ADCY9, ADIPOR2, ADNP, AIP, AK4, ALDH7A1, ALG8, ANKFY1, ANKH, ANKRD52, AP1G1, AP2B1, APLP2, ARHGAP29, ARHGEF26, ARIH2, ASB6, ATOSA,
ATP1B3, ATP6V1G1, ATXN1L, AUP1, AURKB, AXL, B3GNT5, BAP1, BBX, BCAT2, BCL2L1, BCL2L11, BCL2L12, BCL9L, BLMH, BMP2, BTG2, BUB3, C11orf58, C2orf69, C8orf33, CACNB3, CALU, CAMSAP1, CARD19,
CARHSP1, CBX3, CCDC124, CCDC127, CCNL1, CCPG1, CCT4, CCT5, CD82, CDC25B, CDC5L, CDK12, CDK16, CDR2, CGN, CHMP3, CHP1, CHST12, CKB, CKS1B, CLTC, CMTR2, COPE, COPZ1, COX14,
CPSF7, CRELD2, CSNK1E, CSNK2A1, CSTF1, CTBP1, CTIF, CTSA, CXCL8, DAPK3, DCAF1, DCBLD2, DDA1, DDB1, DDIT4, DDX6, DENND1B, DEPDC5, DESI2, DHCR24, DHX34, DIPK2A, DLG5, DMPK, DPH6,
DRC4, DSC2, DUT, DVL3, DYNC2I2, DYNLL2, E2F2, EDEM1, EDEM3, EDN2, EIF1B, EIF4A2, EIF4E2, EIF4G1, EIF5A, ELF4, ELFN2, ELOVL1, EMC1, EMD, ENSA, ENSG00000260836, ENTPD4, EP400, ERGIC1,
ESCO1, ESF1, ESS2, ETFB, ETV5, EXT2, EXTL3, F11R, FADS2, FAM117A, FAM234A, FAM53C, FBXO21, FH, FLAD1, FLNA, FLOT2, FNBP1, FXR2, G3BP1, GABARAP, GAN, GANAB, GAS2L3, GATA6,
GIPC1, GLI2, GPATCH8, GPRC5B, GRB2, GRINA, GSE1, GSPT1, GUK1, HACD2, HEG1, HIGD2A, HINT1, HNRNPC, HNRNPDL, HOXA9, HOXB13, HSP90AA1, IARS1, ICE1, ICMT, IGBP1, ILF3, IPO7, IPO9,
IQGAP1, ITGA3, JADE1, JAK1, JUP, KAT6A, KAT8, KDELR2, KHDC4, KIF5B, KIRREL1, KLC2, KLF9, KLHL18, KMT2E, KPNA2, LAPTM4B, LARP1, LARP4, LATS2, LBHD1, LIN7A, LMNB1, LOC112694756, LOC128125822,
LPL, LRP1, LRP5, LRRC20, LRRC41, LRRC58, LRRC8C, LRRN1, LSM5, LSM8, LTAP1, MAEA, MANEAL, MAPK1, MAPKAPK2, MARS1, MAX, MBD2, MCAM, MCM2, MCM4, MED31, MEGF8, MFN2, MGAT4B,
MLEC, MMS22L, MPHOSPH10, MPV17, MRPL18, MRPL24, MRPL49, MSN, MT-CO1, MT-ND6, MTMR14, MTPN, MVK, MYADM, MYCBP2, MYH10, NCAPD2, NCAPH, NDUFS6, NEMP1, NETO2, NFYA, NIBAN2, NIP7, NKX3-1,
NLGN2, NMT1, NPLOC4, NPTX1, NR1D2, NSMF, NSUN3, NT5DC2, NUDT21, NUP50, NXF1, OAS3, P3H2, PABIR2, PABPC3, PACSIN3, PAFAH1B1, PANX2, PARP1, PBRM1, PCGF2, PCGF3, PCMTD1, PDE12, PDHX,
PDIA4, PDIA6, PDZD8, PFDN2, PFKM, PFN2, PHB1, PHC2, PHTF1, PI4KB, PIGO, PIGU, PIGW, PISD, PITPNM2, PKM, PLAGL2, PLCG1, PLEKHA6, PMP22, PMPCB, POGK, POGLUT3, POLE, POMT1,
PPM1B, PPM1G, PPME1, PPP1CC, PPP2CB, PPT1, PQBP1, PRAME, PRKAA1, PRKCSH, PRPS1, PRPS1L1, PSMA2, PSMB1, PSMD1, PSMD3, PSME3, PTGDS, PTP4A2, PTPN1, PTPN14, PTPN3, PTPRF, PUM3, QRICH1,
RAB11A, RAB14, RACK1, RAD21, RAN, RBAK, RBM22, RBM39, RC3H2, RCC1L, RDX, RELA, REPIN1, REST, RFC5, RGP1, RHOU, RHPN2, RIOX1, RNF111, RNF135, RNF182, RNF40, RO60, RPL36,
RPL36AL, RPL8, RPRD1B, RRM2, RSAD2, RSRP1, RUSF1, RUVBL1, S100A16, SACK1H, SACS, SAPCD2, SAR1B, SARS1, SCD, SEC11A, SEC24C, SEC61A1, SELENBP1, SENP3, SERINC1, SESN3, SETD2, SETD7, SF3A1,
SF3B4, SFN, SH3BP4, SHC1, SLC16A1, SLC19A2, SLC1A5, SLC20A1, SLC20A2, SLC25A11, SLC25A25, SLC25A28, SLC25A36, SLC31A1, SLC35E1, SLC38A7, SLC50A1, SLC7A1, SLC7A5, SMAD6, SMARCA4, SMARCD1, SMC1A, SMCHD1, SMS,
SNRNP40, SNU13, SNX12, SOCS5, SOD2, SPPL3, SRI, SRP14, SSBP1, SSR1, STING1, STMP1, STRN4, STT3A, STX3, SUPT16H, SYNJ2, SZT2, TAF5L, TAGLN2, TBC1D14, TEDC2, TFG, TFRC, TGFB2,
TGFBI, TGFBR3, TGOLN2, THAP5, TMCO1, TMED2, TMED8, TMEM101, TMEM209, TMEM9, TNRC18, TNS2, TOB1, TOR3A, TPD52, TPM4, TRAF3, TRAPPC4, TRIB1, TRIB3, TSPAN8, TSPOAP1, TTC14, TTK, TUBB,
TUBGCP4, TUSC2, TXLNA, TXNIP, TXNL4A, TXNL4B, UBA52, UBE2C, UBE2D3, UBN2, UBTF, UNC119, UQCRB, USP1, USP22, USP30, USP36, USP54, VPS36, WASHC4, WBP2, WDR44, WDR45B, WDR74, WDR82,
XPO4, XRCC6, YKT6, YWHAH, YWHAQ, ZBTB2, ZBTB41, ZFX, ZGRF1, ZMAT2, ZNF121, ZNF136, ZNF358, ZNF362, ZNF395, ZNF426, ZNF431, ZNF462, ZNF518A, ZNF521, ZNF561, ZNF714, ZNF721, ZNF799
